Organism: Drosophila melanogaster
Source: Alliance of Genome Resources curated wild-type expression

Genes expressed here (2):
- klu (klumpfuss): (embryonic stage 15, immunohistochemistry) PMID:23633512; (embryonic stage 14, immunohistochemistry) PMID:23633512
- svp (seven up): (embryonic stage 15, immunohistochemistry) PMID:22071101; (embryonic stage 17, immunohistochemistry) PMID:22071101; 1 more

Structure: apterous-expressing neuron of the lateral cluster of the thorax Ap3
Apterous-expressing neuron of the lateral cluster that is the third neuron of the cluster to be generated, after the Ap2 neuron (Baumgardt et al., 2009). It is not peptidergic (Baumgardt et al., 2007).
Identifier: FBbt:00110871
Synonyms: Ap3 neuron; Tv3 neuron
Parent terms: is a apterous-expressing neuron of the lateral cluster of the thorax
